Colorectal cancer
Homo sapiens, miEAA, KEGG mature

microRNAs (1669):
hsa-miR-4699-3p, hsa-miR-5003-3p, hsa-miR-6831-5p, hsa-miR-3119, hsa-miR-34a-5p, hsa-miR-490-3p, hsa-miR-603, hsa-miR-4523, hsa-miR-5582-5p, hsa-miR-4677-3p, hsa-miR-6130, hsa-let-7a-5p, hsa-miR-6881-5p, hsa-miR-4471, hsa-miR-570-5p, hsa-miR-5692b, hsa-miR-33b-5p, hsa-miR-1178-3p, hsa-miR-378f, hsa-miR-3144-3p, hsa-miR-1298-5p, hsa-miR-1470, hsa-miR-374a-3p, hsa-miR-550a-3p, hsa-miR-583,
hsa-miR-3940-3p, hsa-miR-6743-5p, hsa-miR-548k, hsa-miR-513a-3p, hsa-miR-2115-5p, hsa-miR-382-3p, hsa-miR-155-5p, hsa-miR-3178, hsa-miR-513a-5p, hsa-miR-4481, hsa-miR-4757-3p, hsa-miR-548az-5p, hsa-miR-8485, hsa-miR-4529-5p, hsa-miR-369-3p, hsa-miR-103a-3p, hsa-miR-454-5p, hsa-miR-300, hsa-miR-412-3p, hsa-miR-4723-3p, hsa-miR-4738-3p, hsa-miR-20b-3p, hsa-miR-1976, hsa-miR-449b-5p, hsa-miR-2053,
hsa-miR-196b-5p, hsa-miR-5006-5p, hsa-miR-3194-3p, hsa-miR-3123, hsa-miR-5196-3p, hsa-miR-6502-3p, hsa-miR-6716-5p, hsa-miR-6511a-3p, hsa-miR-548ak, hsa-miR-523-5p, hsa-miR-6794-5p, hsa-miR-5571-3p, hsa-miR-6788-5p, hsa-miR-4527, hsa-miR-4648, hsa-miR-7108-5p, hsa-miR-7159-5p, hsa-miR-4736, hsa-miR-7110-3p, hsa-miR-4697-5p, hsa-miR-4667-3p, hsa-miR-30a-5p, hsa-miR-6878-3p, hsa-miR-4803, hsa-miR-5706,
hsa-miR-6733-3p, hsa-miR-4687-5p, hsa-miR-3682-5p, hsa-miR-26a-1-3p, hsa-miR-6840-3p, hsa-miR-4635, hsa-miR-216b-3p, hsa-miR-7150, hsa-miR-5197-3p, hsa-miR-181c-5p, hsa-miR-1305, hsa-miR-4687-3p, hsa-miR-513c-3p, hsa-miR-4420, hsa-miR-568, hsa-miR-6126, hsa-miR-5187-3p, hsa-miR-505-5p, hsa-miR-7848-3p, hsa-miR-1297, hsa-miR-4517, hsa-miR-4322, hsa-miR-4672, hsa-miR-6796-5p, hsa-miR-6747-5p,
hsa-miR-19b-2-5p, hsa-miR-214-5p, hsa-miR-129-5p, hsa-miR-760, hsa-miR-3147, hsa-miR-2861, hsa-miR-154-5p, hsa-miR-24-3p, hsa-miR-548aj-5p, hsa-miR-548g-3p, hsa-miR-519a-3p, hsa-miR-296-5p, hsa-miR-122b-5p, hsa-miR-6811-5p, hsa-miR-4765, hsa-miR-6828-5p, hsa-miR-6803-3p, hsa-miR-6754-3p, hsa-miR-9-3p, hsa-miR-6732-5p, hsa-miR-92a-2-5p, hsa-miR-503-5p, hsa-miR-208b-3p, hsa-miR-6720-5p, hsa-miR-196a-3p,
hsa-miR-5683, hsa-miR-421, hsa-let-7d-5p, hsa-miR-6832-5p, hsa-miR-522-5p, hsa-miR-4716-3p, hsa-miR-6878-5p, hsa-miR-548ad-5p, hsa-miR-4733-3p, hsa-miR-652-3p, hsa-miR-2909, hsa-miR-6786-3p, hsa-miR-3074-5p, hsa-miR-4728-5p, hsa-miR-5694, hsa-miR-764, hsa-miR-4483, hsa-miR-940, hsa-miR-5591-5p, hsa-miR-223-3p, hsa-miR-7158-3p, hsa-miR-125b-1-3p, hsa-miR-6766-5p, hsa-miR-5699-5p, hsa-miR-6867-3p,
hsa-miR-613, hsa-miR-550a-5p, hsa-miR-6741-3p, hsa-miR-3192-5p, hsa-miR-573, hsa-miR-8054, hsa-miR-1193, hsa-miR-3938, hsa-miR-3150a-3p, hsa-miR-6812-5p, hsa-miR-6814-5p, hsa-miR-3125, hsa-miR-4316, hsa-miR-513b-3p, hsa-miR-6895-5p, hsa-miR-5681a, hsa-miR-4690-3p, hsa-miR-510-5p, hsa-miR-663a, hsa-miR-3135a, hsa-miR-4762-3p, hsa-miR-6806-5p, hsa-miR-4260, hsa-miR-331-5p, hsa-miR-4778-3p,
hsa-miR-203a-5p, hsa-miR-1908-5p, hsa-miR-367-3p, hsa-miR-6721-5p, hsa-miR-4695-5p, hsa-miR-100-5p, hsa-miR-383-3p, hsa-miR-1207-3p, hsa-miR-548s, hsa-miR-3609, hsa-miR-30a-3p, hsa-miR-133a-5p, hsa-miR-585-3p, hsa-miR-148a-5p, hsa-miR-4520-3p, hsa-miR-574-5p, hsa-miR-3120-5p, hsa-miR-5572, hsa-miR-5011-5p, hsa-miR-4708-5p, hsa-miR-7151-3p, hsa-miR-3934-5p, hsa-miR-486-3p, hsa-miR-4317, hsa-miR-6790-5p,
hsa-miR-518d-5p, hsa-miR-548ap-5p, hsa-miR-6804-3p, hsa-miR-23a-5p, hsa-miR-6848-3p, hsa-miR-6824-3p, hsa-miR-5000-3p, hsa-miR-6799-5p, hsa-miR-181b-3p, hsa-miR-135a-5p, hsa-miR-4646-5p, hsa-miR-153-5p, hsa-miR-501-5p, hsa-miR-6783-5p, hsa-miR-6090, hsa-miR-6828-3p, hsa-miR-185-3p, hsa-miR-7974, hsa-miR-498-5p, hsa-miR-1468-3p, hsa-miR-6085, hsa-miR-552-3p, hsa-miR-6820-3p, hsa-miR-6842-5p, hsa-miR-1224-3p,
hsa-miR-8063, hsa-miR-9-5p, hsa-miR-548l, hsa-miR-4755-5p, hsa-miR-4297, hsa-miR-5585-3p, hsa-miR-6769a-5p, hsa-miR-3162-3p, hsa-miR-4718, hsa-miR-423-5p, hsa-miR-6500-3p, hsa-miR-507, hsa-miR-4467, hsa-miR-3145-5p, hsa-miR-96-5p, hsa-miR-650, hsa-miR-5701, hsa-miR-219a-1-3p, hsa-miR-606, hsa-miR-6859-3p, hsa-miR-4638-3p, hsa-miR-548am-5p, hsa-miR-4695-3p, hsa-miR-4524a-5p, hsa-miR-4312,
hsa-miR-4325, hsa-miR-210-3p, hsa-miR-202-3p, hsa-miR-6514-3p, hsa-miR-1268b, hsa-miR-190a-3p, hsa-miR-6864-5p, hsa-miR-4252, hsa-miR-642a-3p, hsa-miR-4674, hsa-miR-4533, hsa-miR-548b-3p, hsa-miR-4757-5p, hsa-miR-877-3p, hsa-miR-1202, hsa-miR-383-5p, hsa-miR-23b-3p, hsa-miR-4746-3p, hsa-miR-30d-5p, hsa-miR-1247-3p, hsa-miR-6857-5p, hsa-miR-6780a-3p, hsa-miR-3922-5p, hsa-miR-643, hsa-miR-1236-5p,
hsa-miR-551b-5p, hsa-miR-1539, hsa-miR-6833-3p, hsa-miR-205-5p, hsa-miR-129-1-3p, hsa-miR-1321, hsa-miR-586, hsa-miR-892a, hsa-miR-4781-3p, hsa-miR-196a-5p, hsa-miR-3169, hsa-miR-1292-3p, hsa-miR-944, hsa-miR-15b-5p, hsa-miR-4510, hsa-miR-877-5p, hsa-miR-4659b-3p, hsa-miR-4773, hsa-miR-7155-3p, hsa-miR-150-3p, hsa-miR-3188, hsa-miR-3193, hsa-miR-6854-3p, hsa-miR-4685-3p, hsa-miR-4524b-3p,
hsa-miR-491-3p, hsa-miR-6832-3p, hsa-miR-202-5p, hsa-miR-4755-3p, hsa-miR-548ag, hsa-miR-3605-5p, hsa-miR-3614-5p, hsa-miR-3529-3p, hsa-miR-373-3p, hsa-miR-328-5p, hsa-miR-1233-5p, hsa-miR-6873-5p, hsa-miR-4753-3p, hsa-miR-6736-3p, hsa-miR-26b-5p, hsa-miR-432-3p, hsa-miR-1268a, hsa-miR-2277-3p, hsa-miR-615-3p, hsa-miR-486-5p, hsa-miR-939-3p, hsa-miR-7114-5p, hsa-miR-6758-5p, hsa-miR-4759, hsa-miR-31-5p,
hsa-miR-429, hsa-miR-512-5p, hsa-miR-4673, hsa-miR-4639-3p, hsa-miR-519d-3p, hsa-miR-4698, hsa-miR-595, hsa-miR-219a-2-3p, hsa-miR-2116-3p, hsa-miR-518c-3p, hsa-miR-4743-3p, hsa-miR-4774-5p, hsa-miR-198, hsa-miR-378d, hsa-miR-6859-5p, hsa-miR-548i, hsa-miR-3161, hsa-miR-920, hsa-miR-520h, hsa-miR-409-5p, hsa-miR-3613-3p, hsa-miR-99b-3p, hsa-miR-92a-3p, hsa-miR-125b-5p, hsa-miR-449c-5p,
hsa-miR-1284, hsa-miR-6757-3p, hsa-miR-2054, hsa-miR-7853-5p, hsa-miR-7162-3p, hsa-miR-1915-5p, hsa-miR-222-3p, hsa-miR-499b-3p, hsa-miR-4288, hsa-miR-6753-3p, hsa-miR-548g-5p, hsa-miR-6731-3p, hsa-miR-708-5p, hsa-miR-1252-5p, hsa-miR-2681-5p, hsa-miR-3187-3p, hsa-miR-185-5p, hsa-miR-4786-5p, hsa-miR-548d-5p, hsa-miR-520f-5p, hsa-miR-6770-3p, hsa-miR-6749-3p, hsa-miR-4446-3p, hsa-miR-3688-3p, hsa-miR-99a-5p,
hsa-miR-1252-3p, hsa-miR-4647, hsa-miR-5010-3p, hsa-miR-612, hsa-miR-6715a-3p, hsa-miR-548z, hsa-miR-4801, hsa-miR-137-3p, hsa-miR-3977, hsa-miR-500a-5p, hsa-miR-27a-5p, hsa-miR-520g-5p, hsa-miR-7107-3p, hsa-miR-302d-3p, hsa-miR-330-5p, hsa-miR-5003-5p, hsa-miR-34b-5p, hsa-miR-3134, hsa-miR-3184-5p, hsa-miR-22-3p, hsa-miR-6507-5p, hsa-miR-6839-5p, hsa-miR-4716-5p, hsa-miR-519c-3p, hsa-miR-6501-3p,
hsa-miR-3907, hsa-miR-744-5p, hsa-miR-221-5p, hsa-miR-4437, hsa-miR-4295, hsa-miR-6797-5p, hsa-miR-3913-5p, hsa-miR-4660, hsa-miR-3129-3p, hsa-miR-379-3p, hsa-miR-889-3p, hsa-miR-5681b, hsa-miR-2467-5p, hsa-miR-589-3p, hsa-miR-3122, hsa-miR-548aq-5p, hsa-miR-4677-5p, hsa-miR-3663-3p, hsa-miR-361-5p, hsa-miR-8069, hsa-miR-5001-3p, hsa-miR-4633-3p, hsa-miR-6718-5p, hsa-miR-3940-5p, hsa-miR-6735-5p,
hsa-miR-3978, hsa-miR-103a-2-5p, hsa-miR-194-3p, hsa-miR-495-5p, hsa-miR-302c-3p, hsa-miR-6738-3p, hsa-miR-411-5p, hsa-miR-6748-3p, hsa-miR-4758-3p, hsa-miR-181b-2-3p, hsa-miR-3143, hsa-miR-7110-5p, hsa-miR-15a-5p, hsa-miR-3155b, hsa-miR-324-5p, hsa-miR-4650-5p, hsa-miR-6820-5p, hsa-miR-765, hsa-miR-4506, hsa-miR-18b-5p, hsa-miR-4689, hsa-miR-6854-5p, hsa-miR-6778-5p, hsa-miR-6784-3p, hsa-miR-7112-3p,
hsa-miR-6081, hsa-miR-2682-5p, hsa-miR-4267, hsa-miR-520d-3p, hsa-miR-3689b-3p, hsa-miR-1296-5p, hsa-miR-219b-3p, hsa-miR-17-5p, hsa-miR-19a-3p, hsa-miR-607, hsa-miR-675-5p, hsa-miR-5587-3p, hsa-miR-6764-5p, hsa-miR-149-5p, hsa-miR-5571-5p, hsa-miR-1233-3p, hsa-miR-216b-5p, hsa-miR-323a-3p, hsa-miR-3157-3p, hsa-miR-130b-5p, hsa-miR-3674, hsa-miR-378i, hsa-miR-4675, hsa-miR-3973, hsa-miR-1296-3p,
hsa-miR-4682, hsa-miR-642b-5p, hsa-miR-4732-5p, hsa-miR-642b-3p, hsa-miR-548au-3p, hsa-miR-6886-3p, hsa-miR-6727-3p, hsa-miR-889-5p, hsa-miR-4465, hsa-miR-548ay-5p, hsa-miR-6877-3p, hsa-miR-1260b, hsa-miR-140-5p, hsa-miR-599, hsa-miR-2355-5p, hsa-miR-6737-5p, hsa-miR-4659a-3p, hsa-miR-423-3p, hsa-miR-2113, hsa-miR-500b-5p, hsa-miR-641, hsa-miR-4768-3p, hsa-miR-4731-5p, hsa-miR-875-3p, hsa-miR-5688,
hsa-miR-4638-5p, hsa-miR-26a-2-3p, hsa-miR-7703, hsa-miR-371a-5p, hsa-miR-619-5p, hsa-miR-4328, hsa-miR-7109-5p, hsa-miR-4314, hsa-miR-4502, hsa-miR-4464, hsa-miR-153-3p, hsa-miR-6764-3p, hsa-miR-5583-3p, hsa-miR-371a-3p, hsa-miR-4424, hsa-miR-548at-5p, hsa-miR-138-2-3p, hsa-miR-3191-5p, hsa-miR-548o-3p, hsa-miR-6499-3p, hsa-miR-625-5p, hsa-miR-215-5p, hsa-miR-6829-3p, hsa-miR-3163, hsa-miR-769-3p,
hsa-miR-548f-5p, hsa-miR-526a-5p, hsa-miR-939-5p, hsa-miR-587, hsa-miR-589-5p, hsa-miR-4678, hsa-miR-584-5p, hsa-miR-548ah-5p, hsa-miR-668-3p, hsa-miR-646, hsa-miR-4277, hsa-miR-4507, hsa-miR-6768-5p, hsa-miR-6892-3p, hsa-miR-126-3p, hsa-miR-4713-5p, hsa-miR-656-3p, hsa-miR-1227-3p, hsa-miR-3173-3p, hsa-miR-93-3p, hsa-miR-6073, hsa-miR-577, hsa-miR-576-3p, hsa-miR-6798-5p, hsa-miR-4799-5p,
hsa-miR-182-5p, hsa-miR-4782-5p, hsa-miR-4666a-5p, hsa-miR-4688, hsa-miR-548av-5p, hsa-miR-6888-5p, hsa-let-7i-5p, hsa-miR-4783-5p, hsa-miR-3606-5p, hsa-miR-548e-5p, hsa-miR-105-5p, hsa-miR-181d-5p, hsa-miR-6509-5p, hsa-miR-623, hsa-miR-3529-5p, hsa-miR-548ai, hsa-miR-6852-5p, hsa-miR-4282, hsa-miR-4779, hsa-miR-128-2-5p, hsa-miR-497-5p, hsa-miR-1199-3p, hsa-miR-3180-3p, hsa-miR-6074, hsa-miR-6749-5p,
hsa-miR-101-5p, hsa-miR-4475, hsa-miR-27a-3p, hsa-miR-30d-3p, hsa-miR-34c-3p, hsa-miR-302f, hsa-miR-520e-3p, hsa-miR-8076, hsa-miR-320c, hsa-miR-6866-3p, hsa-miR-548n, hsa-miR-33a-5p, hsa-miR-6826-3p, hsa-miR-514b-5p, hsa-miR-4524a-3p, hsa-miR-6077, hsa-miR-98-5p, hsa-miR-3622a-3p, hsa-miR-375-3p, hsa-miR-7977, hsa-miR-1266-5p, hsa-miR-6810-5p, hsa-miR-1301-3p, hsa-miR-181a-5p, hsa-miR-345-5p,
hsa-miR-1283, hsa-miR-3924, hsa-miR-541-3p, hsa-miR-4632-3p, hsa-miR-1-3p, hsa-miR-6792-5p, hsa-miR-3614-3p, hsa-miR-6887-3p, hsa-miR-4658, hsa-miR-8084, hsa-miR-6890-3p, hsa-miR-1225-3p, hsa-miR-184, hsa-miR-483-3p, hsa-miR-28-5p, hsa-miR-1827, hsa-miR-132-3p, hsa-miR-4666a-3p, hsa-miR-6508-3p, hsa-miR-186-3p, hsa-miR-563, hsa-miR-2117, hsa-miR-513c-5p, hsa-miR-627-5p, hsa-let-7f-2-3p,
hsa-miR-4640-3p, hsa-miR-4691-3p, hsa-miR-8065, hsa-miR-141-3p, hsa-miR-548ar-5p, hsa-miR-3941, hsa-miR-557, hsa-miR-378e, hsa-miR-518f-5p, hsa-miR-6844, hsa-miR-3689c, hsa-miR-550b-2-5p, hsa-miR-576-5p, hsa-miR-2276-3p, hsa-miR-4641, hsa-miR-4722-3p, hsa-miR-4296, hsa-miR-500a-3p, hsa-miR-593-5p, hsa-miR-6819-3p, hsa-miR-1911-5p, hsa-miR-152-3p, hsa-miR-3937, hsa-miR-183-5p, hsa-miR-1537-5p,
hsa-miR-22-5p, hsa-miR-6503-3p, hsa-let-7a-3p, hsa-miR-6742-3p, hsa-miR-624-3p, hsa-miR-578, hsa-miR-6124, hsa-miR-3649, hsa-miR-3190-3p, hsa-miR-4271, hsa-miR-363-3p, hsa-miR-4715-5p, hsa-miR-6843-3p, hsa-miR-6511b-5p, hsa-miR-4739, hsa-miR-4734, hsa-miR-1205, hsa-miR-6893-5p, hsa-miR-6877-5p, hsa-miR-548o-5p, hsa-miR-224-5p, hsa-miR-4433b-3p, hsa-miR-629-3p, hsa-miR-5581-5p, hsa-miR-4528,
hsa-miR-18a-3p, hsa-miR-891b, hsa-miR-548h-3p, hsa-miR-548y, hsa-miR-3659, hsa-miR-548av-3p, hsa-miR-3689a-3p, hsa-miR-125a-3p, hsa-miR-195-5p, hsa-let-7c-5p, hsa-miR-218-5p, hsa-miR-122b-3p, hsa-miR-8080, hsa-miR-539-5p, hsa-miR-6512-3p, hsa-miR-191-5p, hsa-miR-548x-3p, hsa-miR-655-5p, hsa-miR-624-5p, hsa-miR-3196, hsa-miR-548b-5p, hsa-miR-664a-3p, hsa-miR-653-3p, hsa-miR-3152-3p, hsa-miR-3976,
hsa-miR-1909-3p, hsa-miR-4742-3p, hsa-miR-6850-3p, hsa-miR-4281, hsa-miR-6858-3p, hsa-miR-4480, hsa-miR-4784, hsa-miR-6506-5p, hsa-miR-638, hsa-miR-1184, hsa-miR-5703, hsa-miR-5685, hsa-miR-3678-3p, hsa-miR-6131, hsa-miR-6874-5p, hsa-miR-4258, hsa-miR-759, hsa-miR-4756-3p, hsa-miR-5092, hsa-miR-4301, hsa-miR-544a, hsa-miR-4762-5p, hsa-miR-6750-5p, hsa-miR-5087, hsa-miR-6735-3p,
hsa-miR-1303, hsa-miR-562, hsa-miR-6838-5p, hsa-miR-6761-5p, hsa-miR-378j, hsa-miR-7152-5p, hsa-miR-4478, hsa-miR-3182, hsa-miR-3170, hsa-miR-885-5p, hsa-miR-7706, hsa-miR-27b-3p, hsa-miR-6808-3p, hsa-miR-514a-5p, hsa-miR-1271-3p, hsa-miR-302e, hsa-miR-128-3p, hsa-miR-1200, hsa-miR-6780a-5p, hsa-miR-1915-3p, hsa-miR-1229-3p, hsa-miR-6779-5p, hsa-miR-3671, hsa-miR-665, hsa-miR-633,
hsa-miR-9500, hsa-miR-4291, hsa-miR-5787, hsa-miR-4425, hsa-miR-548bb-5p, hsa-miR-454-3p, hsa-miR-6072, hsa-miR-433-3p, hsa-miR-6869-5p, hsa-miR-8058, hsa-miR-3922-3p, hsa-miR-4710, hsa-miR-217-5p, hsa-miR-6841-5p, hsa-miR-657, hsa-miR-221-3p, hsa-miR-425-5p, hsa-miR-4793-3p, hsa-miR-3156-5p, hsa-miR-506-5p, hsa-miR-298, hsa-miR-34a-3p, hsa-miR-7846-3p, hsa-let-7g-5p, hsa-miR-4735-5p,
hsa-miR-4717-5p, hsa-miR-3942-3p, hsa-miR-193a-5p, hsa-miR-3663-5p, hsa-miR-5189-5p, hsa-miR-5009-3p, hsa-miR-148b-3p, hsa-miR-3648, hsa-miR-6791-5p, hsa-miR-3176, hsa-miR-24-2-5p, hsa-miR-212-5p, hsa-miR-7-5p, hsa-miR-520a-3p, hsa-miR-2110, hsa-miR-6778-3p, hsa-miR-4531, hsa-miR-6817-3p, hsa-miR-873-3p, hsa-miR-582-3p, hsa-miR-4686, hsa-miR-188-5p, hsa-miR-580-3p, hsa-miR-548au-5p, hsa-miR-145-5p,
hsa-miR-548c-5p, hsa-miR-499a-3p, hsa-miR-8085, hsa-miR-4727-5p, hsa-miR-519b-5p, hsa-miR-302a-3p, hsa-miR-342-3p, hsa-miR-5009-5p, hsa-miR-4691-5p, hsa-miR-519b-3p, hsa-miR-196b-3p, hsa-miR-519e-5p, hsa-miR-1266-3p, hsa-miR-466, hsa-miR-1228-3p, hsa-miR-6513-3p, hsa-miR-371b-5p, hsa-miR-1913, hsa-miR-21-3p, hsa-miR-4280, hsa-miR-6751-5p, hsa-miR-3164, hsa-miR-631, hsa-miR-3159, hsa-miR-6086,
hsa-miR-3684, hsa-miR-625-3p, hsa-miR-708-3p, hsa-miR-4767, hsa-miR-5006-3p, hsa-miR-376c-3p, hsa-miR-145-3p, hsa-miR-7704, hsa-miR-6825-5p, hsa-miR-30e-3p, hsa-miR-4254, hsa-miR-98-3p, hsa-miR-892b, hsa-miR-140-3p, hsa-miR-4999-5p, hsa-miR-495-3p, hsa-miR-186-5p, hsa-miR-6875-3p, hsa-miR-381-3p, hsa-miR-6874-3p, hsa-miR-138-5p, hsa-miR-661, hsa-miR-1272, hsa-miR-372-3p, hsa-miR-630,
hsa-miR-4640-5p, hsa-miR-658, hsa-miR-6765-3p, hsa-miR-2278, hsa-miR-512-3p, hsa-miR-3136-3p, hsa-miR-1178-5p, hsa-miR-7111-3p, hsa-miR-3165, hsa-miR-124-3p, hsa-miR-548aw, hsa-miR-4706, hsa-miR-4720-3p, hsa-miR-1185-1-3p, hsa-miR-4795-5p, hsa-miR-1226-3p, hsa-miR-4679, hsa-miR-3065-5p, hsa-miR-6807-3p, hsa-miR-3919, hsa-miR-139-5p, hsa-miR-449a, hsa-miR-518c-5p, hsa-let-7e-5p, hsa-miR-769-5p,
hsa-miR-6847-5p, hsa-miR-3189-5p, hsa-miR-483-5p, hsa-miR-3975, hsa-miR-4474-3p, hsa-miR-6789-5p, hsa-miR-2116-5p, hsa-miR-6873-3p, hsa-miR-651-5p, hsa-miR-605-5p, hsa-miR-3157-5p, hsa-miR-3916, hsa-miR-379-5p, hsa-miR-3183, hsa-miR-550a-3-5p, hsa-miR-6836-5p, hsa-miR-6835-5p, hsa-miR-422a, hsa-miR-4434, hsa-miR-6726-5p, hsa-miR-455-5p, hsa-miR-6504-3p, hsa-miR-1273h-5p, hsa-miR-450a-2-3p, hsa-miR-7854-3p,
hsa-miR-106a-3p, hsa-miR-197-3p, hsa-miR-8059, hsa-miR-7843-5p, hsa-miR-204-3p, hsa-miR-1277-5p, hsa-miR-1276, hsa-miR-4777-5p, hsa-miR-4747-5p, hsa-miR-6879-5p, hsa-miR-8074, hsa-miR-548ah-3p, hsa-miR-6133, hsa-miR-4518, hsa-miR-4760-3p, hsa-miR-193b-3p, hsa-miR-135a-3p, hsa-miR-4700-3p, hsa-miR-4748, hsa-miR-6088, hsa-miR-5581-3p, hsa-miR-21-5p, hsa-miR-3658, hsa-miR-5190, hsa-miR-150-5p,
hsa-miR-1288-3p, hsa-miR-8083, hsa-miR-5591-3p, hsa-miR-876-3p, hsa-miR-548ae-3p, hsa-miR-6797-3p, hsa-miR-380-5p, hsa-miR-361-3p, hsa-miR-3616-5p, hsa-miR-6858-5p, hsa-miR-6867-5p, hsa-miR-125a-5p, hsa-miR-610, hsa-miR-4261, hsa-miR-569, hsa-miR-339-5p, hsa-miR-187-5p, hsa-miR-5197-5p, hsa-miR-1285-3p, hsa-miR-3194-5p, hsa-miR-6722-3p, hsa-miR-5194, hsa-miR-6134, hsa-miR-6872-3p, hsa-miR-5582-3p,
hsa-miR-1253, hsa-miR-4460, hsa-miR-3190-5p, hsa-miR-3646, hsa-miR-542-5p, hsa-miR-16-5p, hsa-miR-4468, hsa-miR-4287, hsa-miR-6785-3p, hsa-miR-937-5p, hsa-miR-8081, hsa-miR-6890-5p, hsa-miR-615-5p, hsa-miR-1185-2-3p, hsa-miR-579-3p, hsa-miR-122-5p, hsa-miR-488-3p, hsa-miR-409-3p, hsa-miR-6883-5p, hsa-miR-556-5p, hsa-miR-487a-3p, hsa-miR-541-5p, hsa-miR-516b-5p, hsa-miR-4696, hsa-miR-378a-5p,
hsa-miR-144-3p, hsa-miR-548bb-3p, hsa-miR-552-5p, hsa-miR-548t-5p, hsa-miR-891a-3p, hsa-miR-3668, hsa-miR-29b-1-5p, hsa-miR-6753-5p, hsa-miR-30c-1-3p, hsa-miR-204-5p, hsa-miR-8064, hsa-miR-214-3p, hsa-miR-3686, hsa-miR-148b-5p, hsa-miR-338-3p, hsa-miR-3666, hsa-miR-6760-5p, hsa-miR-4530, hsa-miR-92b-5p, hsa-miR-1912-3p, hsa-miR-4649-3p, hsa-miR-509-3-5p, hsa-miR-5580-3p, hsa-miR-539-3p, hsa-miR-510-3p,
hsa-miR-30e-5p, hsa-miR-31-3p, hsa-miR-25-3p, hsa-miR-509-5p, hsa-miR-1197, hsa-miR-5011-3p, hsa-miR-7160-3p, hsa-miR-4329, hsa-miR-25-5p, hsa-miR-6773-3p, hsa-miR-5702, hsa-miR-494-3p, hsa-miR-3943, hsa-miR-1255a, hsa-miR-4490, hsa-miR-770-5p, hsa-miR-16-1-3p, hsa-miR-2115-3p, hsa-miR-3179, hsa-miR-8068, hsa-miR-194-5p, hsa-miR-130a-3p, hsa-miR-32-3p, hsa-miR-8066, hsa-miR-3175,
hsa-miR-4290, hsa-miR-3130-5p, hsa-miR-6818-5p, hsa-miR-873-5p, hsa-miR-4741, hsa-miR-6763-5p, hsa-miR-513b-5p, hsa-miR-6835-3p, hsa-miR-4469, hsa-miR-3678-5p, hsa-miR-1243, hsa-miR-32-5p, hsa-miR-1255b-2-3p, hsa-miR-544b, hsa-miR-135b-5p, hsa-miR-496, hsa-miR-224-3p, hsa-miR-655-3p, hsa-miR-6802-5p, hsa-miR-7856-5p, hsa-miR-208a-3p, hsa-miR-411-3p, hsa-miR-660-3p, hsa-miR-450b-5p, hsa-miR-34b-3p,
hsa-miR-335-5p, hsa-miR-6752-3p, hsa-miR-3918, hsa-miR-608, hsa-miR-548m, hsa-miR-6830-5p, hsa-miR-93-5p, hsa-miR-564, hsa-miR-3680-3p, hsa-miR-548d-3p, hsa-miR-365a-3p, hsa-miR-6795-3p, hsa-miR-1227-5p, hsa-miR-199a-3p, hsa-miR-6740-5p, hsa-miR-1910-3p, hsa-miR-3200-5p, hsa-miR-7845-5p, hsa-miR-3929, hsa-miR-6785-5p, hsa-miR-1910-5p, hsa-miR-29c-3p, hsa-miR-6816-3p, hsa-miR-548v, hsa-miR-4645-5p,
hsa-miR-125b-2-3p, hsa-miR-15b-3p, hsa-miR-4722-5p, hsa-miR-23b-5p, hsa-miR-18b-3p, hsa-miR-96-3p, hsa-miR-571, hsa-miR-4643, hsa-miR-371b-3p, hsa-miR-4512, hsa-miR-1257, hsa-miR-548am-3p, hsa-miR-548u, hsa-miR-370-3p, hsa-miR-331-3p, hsa-miR-1234-3p, hsa-miR-433-5p, hsa-miR-29a-3p, hsa-miR-1972, hsa-miR-6860, hsa-miR-3928-3p, hsa-miR-3065-3p, hsa-miR-4514, hsa-miR-190b-5p, hsa-miR-548e-3p,
hsa-miR-3927-5p, hsa-miR-133a-3p, hsa-miR-451b, hsa-miR-30b-3p, hsa-miR-29a-5p, hsa-miR-6756-5p, hsa-miR-3679-3p, hsa-miR-5692c, hsa-miR-335-3p, hsa-miR-4770, hsa-miR-3187-5p, hsa-miR-15a-3p, hsa-miR-1246, hsa-miR-6501-5p, hsa-miR-8071, hsa-miR-619-3p, hsa-miR-5696, hsa-miR-6813-5p, hsa-miR-155-3p, hsa-miR-548h-5p, hsa-miR-3923, hsa-miR-588, hsa-miR-329-3p, hsa-miR-548ac, hsa-miR-887-5p,
hsa-let-7b-5p, hsa-miR-4426, hsa-miR-3692-5p, hsa-miR-222-5p, hsa-miR-8060, hsa-miR-1343-5p, hsa-let-7b-3p, hsa-miR-3688-5p, hsa-miR-5692a, hsa-miR-8073, hsa-miR-1304-3p, hsa-miR-519a-5p, hsa-miR-7113-3p, hsa-miR-1248, hsa-miR-382-5p, hsa-miR-520b-3p, hsa-miR-642a-5p, hsa-miR-8057, hsa-miR-18a-5p, hsa-miR-3117-3p, hsa-miR-6875-5p, hsa-miR-485-5p, hsa-miR-6132, hsa-miR-3622b-3p, hsa-miR-296-3p,
hsa-miR-30b-5p, hsa-miR-1911-3p, hsa-miR-7849-3p, hsa-miR-8077, hsa-miR-8078, hsa-miR-5586-3p, hsa-miR-4292, hsa-miR-6734-5p, hsa-miR-16-2-3p, hsa-let-7f-5p, hsa-miR-4324, hsa-miR-7515, hsa-miR-4763-3p, hsa-miR-1293, hsa-miR-924, hsa-miR-449b-3p, hsa-miR-1537-3p, hsa-miR-203b-5p, hsa-miR-542-3p, hsa-miR-4268, hsa-miR-4644, hsa-miR-616-3p, hsa-miR-6129, hsa-miR-128-1-5p, hsa-miR-19b-1-5p,
hsa-miR-149-3p, hsa-miR-3915, hsa-miR-582-5p, hsa-miR-365b-3p, hsa-miR-26a-5p, hsa-miR-3606-3p, hsa-miR-4436b-3p, hsa-miR-6787-3p, hsa-miR-5584-5p, hsa-miR-632, hsa-miR-3662, hsa-miR-3133, hsa-miR-4653-3p, hsa-miR-1307-3p, hsa-miR-670-3p, hsa-miR-107, hsa-miR-6819-5p, hsa-miR-5193, hsa-miR-362-5p, hsa-miR-362-3p, hsa-miR-1304-5p, hsa-miR-4318, hsa-miR-590-5p, hsa-miR-4307, hsa-miR-142-5p,
hsa-miR-518e-5p, hsa-miR-378h, hsa-miR-4680-5p, hsa-miR-5089-3p, hsa-miR-7109-3p, hsa-miR-377-3p, hsa-miR-1914-3p, hsa-miR-302c-5p, hsa-let-7f-1-3p, hsa-miR-1281, hsa-miR-192-5p, hsa-miR-6792-3p, hsa-miR-8062, hsa-miR-377-5p, hsa-miR-1267, hsa-miR-143-5p, hsa-miR-7107-5p, hsa-miR-6881-3p, hsa-miR-4790-3p, hsa-miR-6805-5p, hsa-miR-567, hsa-miR-3126-5p, hsa-miR-6780b-5p, hsa-miR-6888-3p, hsa-miR-1295b-5p,
hsa-miR-7153-5p, hsa-miR-4714-3p, hsa-miR-146b-5p, hsa-miR-134-5p, hsa-miR-3135b, hsa-miR-2392, hsa-miR-1324, hsa-miR-320a-3p, hsa-miR-3612, hsa-miR-1249-5p, hsa-miR-378c, hsa-miR-6884-5p, hsa-miR-4524b-5p, hsa-miR-297, hsa-miR-5007-5p, hsa-miR-4719, hsa-miR-4632-5p, hsa-miR-7157-5p, hsa-miR-8067, hsa-miR-637, hsa-miR-4487, hsa-miR-6882-5p, hsa-miR-570-3p, hsa-miR-520g-3p, hsa-miR-515-5p,
hsa-miR-380-3p, hsa-miR-4717-3p, hsa-miR-4505, hsa-miR-548aq-3p, hsa-miR-4789-3p, hsa-miR-4724-5p, hsa-miR-4725-5p, hsa-miR-372-5p, hsa-miR-511-3p, hsa-miR-4264, hsa-miR-6759-5p, hsa-miR-4726-3p, hsa-miR-758-5p, hsa-miR-4756-5p, hsa-miR-4289, hsa-miR-6508-5p, hsa-miR-4310, hsa-miR-6787-5p, hsa-miR-499a-5p, hsa-miR-216a-3p, hsa-miR-4495, hsa-miR-6833-5p, hsa-miR-4284, hsa-miR-425-3p, hsa-miR-3685,
hsa-miR-3926, hsa-miR-6864-3p, hsa-miR-4789-5p, hsa-miR-7155-5p, hsa-miR-4692, hsa-miR-4255, hsa-miR-378b, hsa-miR-6827-5p, hsa-miR-593-3p, hsa-miR-3120-3p, hsa-miR-34c-5p, hsa-miR-1264, hsa-miR-424-5p, hsa-miR-6747-3p, hsa-miR-6884-3p, hsa-miR-592, hsa-miR-934, hsa-miR-933, hsa-miR-6744-3p, hsa-miR-4709-3p, hsa-miR-6801-5p, hsa-miR-6770-5p, hsa-miR-323a-5p, hsa-miR-1908-3p, hsa-miR-192-3p,
hsa-miR-6829-5p, hsa-miR-4745-5p, hsa-miR-6781-5p, hsa-miR-148a-3p, hsa-miR-6789-3p, hsa-miR-671-5p, hsa-miR-3192-3p, hsa-miR-28-3p, hsa-miR-548aj-3p, hsa-miR-193a-3p, hsa-miR-6808-5p, hsa-miR-545-3p, hsa-miR-519e-3p, hsa-miR-3160-3p, hsa-miR-136-5p, hsa-miR-1294, hsa-miR-203a-3p, hsa-miR-200b-3p, hsa-miR-4275, hsa-miR-4666b, hsa-miR-30c-5p, hsa-miR-522-3p, hsa-miR-490-5p, hsa-miR-219a-5p, hsa-miR-493-5p,
hsa-miR-212-3p, hsa-miR-942-5p, hsa-miR-4446-5p, hsa-miR-451a, hsa-miR-4721, hsa-miR-106b-5p, hsa-miR-6822-5p, hsa-miR-4500, hsa-miR-6734-3p, hsa-miR-4286, hsa-miR-6809-3p, hsa-miR-151a-5p, hsa-miR-384, hsa-miR-766-3p, hsa-miR-450a-1-3p, hsa-miR-6885-3p, hsa-miR-6862-5p, hsa-miR-4537, hsa-miR-3124-3p, hsa-miR-548j-5p, hsa-miR-3910, hsa-miR-17-3p, hsa-miR-3925-5p, hsa-miR-936, hsa-miR-6083,
hsa-miR-20a-5p, hsa-miR-126-5p, hsa-miR-504-5p, hsa-miR-938, hsa-miR-4519, hsa-miR-3927-3p, hsa-miR-4793-5p, hsa-miR-4664-5p, hsa-miR-1306-5p, hsa-miR-504-3p, hsa-miR-455-3p, hsa-miR-3139, hsa-miR-218-1-3p, hsa-miR-548an, hsa-miR-4680-3p, hsa-miR-124-5p, hsa-miR-410-3p, hsa-miR-3664-3p, hsa-miR-4795-3p, hsa-miR-660-5p, hsa-miR-6891-3p, hsa-miR-4306, hsa-miR-3153, hsa-miR-4418, hsa-let-7c-3p,
hsa-miR-622, hsa-miR-4311, hsa-miR-4726-5p, hsa-miR-20b-5p, hsa-miR-1-5p, hsa-miR-142-3p, hsa-miR-5693, hsa-miR-143-3p, hsa-miR-181b-5p, hsa-miR-373-5p, hsa-miR-548x-5p, hsa-miR-639, hsa-miR-3202, hsa-miR-6866-5p, hsa-miR-3617-5p, hsa-miR-4456, hsa-miR-5589-5p, hsa-miR-4257, hsa-miR-892c-5p, hsa-miR-301b-3p, hsa-miR-147a, hsa-miR-106a-5p, hsa-miR-5089-5p, hsa-miR-326, hsa-miR-6738-5p,
hsa-miR-4496, hsa-miR-3714, hsa-miR-4509, hsa-miR-4450, hsa-miR-6800-3p, hsa-miR-4778-5p, hsa-miR-5008-5p, hsa-miR-340-5p, hsa-miR-4534, hsa-miR-6845-3p, hsa-miR-922, hsa-miR-10a-5p, hsa-miR-7106-3p, hsa-miR-1231, hsa-miR-3148, hsa-miR-492, hsa-miR-4694-3p, hsa-miR-374b-3p, hsa-miR-3690, hsa-miR-129-2-3p, hsa-miR-206, hsa-miR-6845-5p, hsa-miR-4735-3p, hsa-miR-5583-5p, hsa-miR-558,
hsa-miR-4436a, hsa-miR-6769b-5p, hsa-miR-4276, hsa-miR-597-5p, hsa-miR-2276-5p, hsa-miR-4308, hsa-miR-3155a, hsa-miR-195-3p, hsa-miR-374c-5p, hsa-miR-448, hsa-miR-92b-3p, hsa-miR-6851-5p, hsa-miR-1825, hsa-miR-6855-5p, hsa-miR-1255b-5p, hsa-miR-144-5p, hsa-miR-6889-3p, hsa-miR-506-3p, hsa-miR-154-3p, hsa-miR-3616-3p, hsa-miR-376a-3p, hsa-miR-548ae-5p, hsa-miR-6511b-3p, hsa-miR-6816-5p, hsa-miR-4279,
hsa-miR-7161-5p, hsa-miR-5196-5p, hsa-miR-6715b-3p, hsa-miR-5587-5p, hsa-miR-4668-3p, hsa-miR-4668-5p, hsa-miR-7160-5p, hsa-miR-548w, hsa-miR-10b-5p, hsa-miR-5697, hsa-miR-616-5p, hsa-miR-452-5p, hsa-miR-6757-5p, hsa-miR-6758-3p, hsa-miR-19a-5p, hsa-miR-4701-5p, hsa-miR-199a-5p, hsa-miR-6089, hsa-miR-19b-3p, hsa-miR-4804-3p, hsa-miR-1271-5p, hsa-miR-526b-3p, hsa-miR-645, hsa-miR-572, hsa-miR-4662b,
hsa-miR-183-3p, hsa-miR-6853-5p, hsa-miR-5002-3p, hsa-miR-4703-3p, hsa-miR-6880-5p, hsa-miR-548c-3p, hsa-miR-4749-5p, hsa-miR-4488, hsa-miR-92a-1-5p, hsa-miR-4504, hsa-miR-561-3p, hsa-miR-1244, hsa-miR-2467-3p, hsa-miR-1250-3p, hsa-miR-6846-3p, hsa-miR-342-5p, hsa-miR-548ba, hsa-miR-211-5p, hsa-miR-519c-5p, hsa-miR-330-3p, hsa-miR-4769-5p, hsa-miR-200c-3p, hsa-miR-6815-5p, hsa-miR-515-3p, hsa-miR-223-5p,
hsa-miR-532-3p, hsa-miR-5000-5p, hsa-miR-3185, hsa-miR-6803-5p, hsa-miR-1343-3p, hsa-miR-4654, hsa-miR-4265, hsa-miR-146a-5p, hsa-miR-30c-2-3p, hsa-miR-4797-5p, hsa-miR-5590-3p, hsa-miR-6856-5p, hsa-miR-484, hsa-miR-5002-5p, hsa-miR-6752-5p, hsa-miR-7-1-3p, hsa-miR-3661, hsa-miR-6513-5p, hsa-miR-654-5p, hsa-miR-135b-3p, hsa-miR-654-3p, hsa-miR-3689d, hsa-miR-6887-5p, hsa-miR-7154-5p, hsa-miR-4642,
hsa-miR-4725-3p, hsa-miR-548a-5p, hsa-miR-888-5p, hsa-miR-4520-2-3p, hsa-miR-4775, hsa-miR-6883-3p, hsa-miR-302b-3p, hsa-miR-548as-5p, hsa-miR-193b-5p, hsa-miR-4796-3p, hsa-miR-6739-5p, hsa-miR-5586-5p, hsa-miR-516a-5p, hsa-miR-1323, hsa-miR-4300, hsa-miR-3681-3p, hsa-miR-4768-5p, hsa-miR-6811-3p, hsa-miR-5680, hsa-miR-6834-5p, hsa-miR-200b-5p, hsa-miR-346, hsa-miR-6777-3p, hsa-miR-299-5p, hsa-miR-6862-3p,
hsa-miR-4761-3p, hsa-miR-3672, hsa-miR-4651, hsa-miR-6762-3p, hsa-miR-3972, hsa-miR-216a-5p, hsa-miR-6076, hsa-miR-101-3p, hsa-miR-23a-3p, hsa-miR-4744, hsa-miR-4482-5p, hsa-miR-4432, hsa-miR-6503-5p, hsa-miR-6733-5p, hsa-miR-6885-5p, hsa-miR-130b-3p, hsa-miR-875-5p, hsa-miR-3158-5p, hsa-miR-1228-5p, hsa-miR-3651, hsa-miR-3180, hsa-miR-200a-5p, hsa-miR-6500-5p, hsa-miR-6849-3p, hsa-miR-6750-3p,
hsa-miR-3665, hsa-miR-4772-3p, hsa-miR-324-3p, hsa-miR-520c-3p, hsa-miR-6894-5p, hsa-miR-6768-3p, hsa-miR-590-3p, hsa-miR-4516, hsa-miR-488-5p, hsa-miR-7973, hsa-miR-4697-3p, hsa-miR-520c-5p, hsa-miR-33a-3p, hsa-miR-543, hsa-miR-676-5p, hsa-miR-374a-5p, hsa-miR-3652, hsa-miR-3691-3p, hsa-miR-4427, hsa-miR-29b-3p, hsa-miR-548j-3p, hsa-miR-4650-3p, hsa-miR-6765-5p, hsa-miR-651-3p, hsa-miR-301a-3p,
hsa-miR-3650, hsa-miR-8082, hsa-miR-503-3p, hsa-miR-6865-5p, hsa-miR-4435, hsa-miR-6728-3p, hsa-miR-1299, hsa-miR-6511a-5p, hsa-miR-6507-3p, hsa-miR-3622b-5p, hsa-miR-302a-5p, hsa-miR-6795-5p, hsa-miR-6762-5p, hsa-miR-133b, hsa-miR-487b-3p, hsa-miR-6893-3p, hsa-miR-203b-3p, hsa-miR-3160-5p, hsa-miR-548ab, hsa-miR-4731-3p, hsa-miR-664b-3p, hsa-miR-6882-3p, hsa-miR-526b-5p, hsa-miR-200a-3p, hsa-miR-6127,
hsa-miR-6165, hsa-miR-99b-5p, hsa-miR-485-3p, hsa-miR-6786-5p, hsa-miR-3936, hsa-miR-1237-5p, hsa-miR-323b-3p, hsa-miR-6516-3p, hsa-miR-497-3p, hsa-miR-574-3p, hsa-miR-1207-5p, hsa-miR-4430, hsa-miR-4753-5p, hsa-miR-95-3p, hsa-miR-5698, hsa-miR-151b, hsa-miR-4693-5p, hsa-miR-374b-5p, hsa-miR-3150b-3p, hsa-miR-378a-3p, hsa-miR-4458, hsa-miR-559, hsa-miR-6891-5p, hsa-miR-491-5p, hsa-miR-320b,
hsa-miR-6769b-3p, hsa-miR-4253, hsa-miR-581, hsa-miR-6807-5p, hsa-miR-636, hsa-miR-6755-3p, hsa-miR-4438, hsa-miR-5700, hsa-miR-6731-5p, hsa-miR-4681, hsa-miR-505-3p, hsa-miR-4433a-3p, hsa-miR-4455, hsa-miR-1245b-3p, hsa-miR-6783-3p, hsa-miR-8087, hsa-miR-5088-3p, hsa-miR-767-3p, hsa-miR-6791-3p
